Organism: Homo sapiens
Source: Enrichr library Rare Diseases GeneRIF Gene Lists
Set type: genes associated with a disease
Resource: https://www.ncbi.nlm.nih.gov/gene/about-generif

Genes (22):
AKT1 ATF2 BRAF CA9 CRTC1 CYLD EGFR ERBB2 EWSR1 GJB6 KRT15 LUM MAML2 ME1 ME2 NES NTRK2 NTRK3 PIK3CA POU5F1 STAT3 TP53

Gene list: Eccrine acrospiroma
